Organism: Homo sapiens
Source: Enrichr library PFOCR Pathways 2023
Set type: genes read from a pathway figure of a published paper
Resource: https://pfocr.wikipathways.org/

Genes (9):
MSH2 PDCD4 SMAD2 SMAD3 SMAD4 SMAD7 TGFB1 TGFB2 TGFBR1

Set: PMC6309266 F3
Study: PMC6309266
